# Stem cell, Colorectum, Colorectal Cancer

Organism: Homo sapiens
Source: CellMarker 2.0
Tissue: Colorectum
Condition: Colorectal Cancer

Marker genes (1):
- CD44 (CD44 molecule (IN blood group)): experiment (PMID 33334821)

Cell Ontology: CL:0000034
Papers: The p53-induced RNA-binding protein ZMAT3 is a splicing regulator that inhibits the splicing of oncogenic CD44 variants in colorectal carcinoma. Genes & development 2020 (PMID 33334821)
